Organism: Homo sapiens
Source: ChEA3 tissue library, innate immunity
Content: genes co-expressed with the factor in samples of this tissue

Co-expressed genes (300):
ARAF, PTCD1, SMG9, ZNF414, SIRT6, OPA3, PUS1, MTG2, TRIM11, R3HDM4, NFKBIB, KXD1, SMIM12, GMPPA, HGS, SNRNP35, APBA3, STX5, LIN37, ORAI1, TSSC4, ELMO3, C1orf159, MMP24OS, NOC4L,
ZNF200, SNX22, RP9, TIMM17B, FIZ1, ZNF335, AP5Z1, C18ORF21, UXT, RP11-134F2.8, ADRM1, DNAJC30, ZSWIM1, GPN2, MED19, DHX34, PPP2R2D, MED15, AC006011.4, LENG1, EIF2B4, OR7E38P, CTC-479C5.12, KRTCAP2, PAM16,
PTRH2, HSF1, JMJD8, NDOR1, ZNF787, FPGS, REXO1, UBE2J2, UBA52, GFER, NANS, ATP13A1, ELL, PRR14, EIF1AD, LLPH, DDX56, TJAP1, MAP2K7, ZNF598, DNAJB12, PMM2, AP4S1, DPM2, DPP7,
NAA60, PPAN, E4F1, TIMP1, YIPF2, BET1L, TIMM9, IKBKG, RNF216P1, WASHC1, TRMT44, SLC51A, XAB2, SGF29, SDHAF2, USE1, TMEM214, NR6A1, MAD2L1BP, ZGPAT, UFD1, RPLP0P2, CLK3, PDE12, ZNF580,
BLOC1S3, ATAD3B, RAD9A, CSNK2B, BIN3, UBALD2, TPM3P9, RHOT2, PPP1R35, CNTD1, COASY, LENG9, SNRPA, FKRP, MRPL14, SPATA2, DOHH, PNKP, ZBTB45, KAT5, CCDC200, ARHGDIA, VMA12, UBALD1, FBXL6,
MMACHC, SETD6, UBE2I, FASTKD4, TRMT61A, CRTC2, CTU1, ZNF282, UBE2S, NPLOC4, MRPS2, RP4-583P15.15, CDK9, RHBDL2, CLASRP, LYRM4, PTRH1, RPL27, TEN1-CDK3, STAT5A, NFKBIE, THAP3, OGFR, SLC43A3, CCM2,
CIAO2B, PRR22, SNF8, C1orf50, MRPL2, LY6G5B, POMZP3, CLN3, ANKLE2, NAPA, BAG1, RHBDD3, A1BG, TECR, TMEM39A, EGLN2, METTL1, PDRG1, MSRA, PRCC, WASH3P, ZBTB7A, SH2D3A, MED27, SELENOO,
CRYBB2P1, RPS6KB2, POLR2J, LINS1, ALKBH1, MPDU1, EMP3, BICRA, MOB2, ZNF784, MRPS24, SFTPB, ZNF513, ILKAP, POLR2E, HLX, GPATCH3, EFHD2, AAMDC, IAH1, SF3A2, CTDP1, PRR5, SERTAD1, C19orf47,
RBM22, POLL, CH507-9B2.9, EML3, MRPL52, TTC4, TFIP11, ZNF668, ZNF394, TNFRSF1B, ANKRD16, AUP1, PTGIR, CCDC159, GMEB2, MRPL4, TMEM222, BORCS8, MRPL46, RNF31, OTUD5, LTO1, RPL28, QPCTL, INO80C,
DNPEP, RP11-435I10.4, ARHGEF2, YJU2, RELB, BATF, NDUFA11, SAP30BP, RP11-574K11.31, SLX9, DBF4B, CCT6A3P, RHOG, URM1, COPE, WASH2P, PPP4C, PSMC1, MRPL27, DYRK4, DOT1L, ABCD1, TMEM115, SURF2, CHFR,
FXYD5, RAB4B, ACOX3, TRIM56, MRPL38, ORMDL2, ZNF593, ZNF707, PARVB, MRPS15, FKBP2, CHKB, ADAP1, COMMD4, INAFM1, WASH7P, CTD-2369P2.12, DRC12, ARFRP1, CHMP6, ZFYVE28, HAUS7, NDUFA9, RRP36, RABEP2,
LRG1, TSPAN33, EMC6, COX6B1, RTEL1-TNFRSF6B, SLC9A8, ARFGAP1, TTC34, COA8, MED18, TRIP10, PPRC1, NDUFA3, ATG4D, ZNF557, DESI1, ZNF579, NDUFA13, RP11-10O17.1, EMD, NADSYN1, MVB12A, EMG1, SPACA6, SHARPIN

Transcription factor: ZNF526 (zinc finger protein 526)
